# beta-N-acetylhexosaminidase activity

Organism: Dictyostelium discoideum
Source: Gene Ontology annotations
Aspect: molecular function
Evidence codes: IBA biological aspect of ancestor; IDA direct assay; IEA electronic annotation

Catalysis of the hydrolysis of terminal non-reducing N-acetyl-D-hexosamine residues in N-acetyl-beta-D-hexosaminides.

Genes annotated directly (1):
- nagA (glycoside hydrolase family 20 protein): enables, IDA PMID:4672668; IDA PMID:5813341; IEA; IBA

Genes annotated directly: enables, IEA; IBA (4):
- nagE (glycoside hydrolase family 20 protein)
- nagB (glycoside hydrolase family 20 protein)
- nagC (glycoside hydrolase family 20 protein)
- nagD (glycoside hydrolase family 20 protein)

Identifier: GO:0004563
Parent terms: is a hexosaminidase activity
